Organism: Saccharomyces cerevisiae S288C
Source: Saccharomyces Genome Database phenotype annotations

Genes whose perturbation gives this phenotype (2):
- SKN7 (kinase-regulated stress-responsive transcription factor SKN7): null, classical genetics, growth is inhibited by low concentrations (5-20 μg/ml) but improves at higher dose with no effect at PMID:33145450
- YAP1 (DNA-binding transcription factor YAP1): null, classical genetics, growth is inhibited by high concentrations of >20 μg/ml), but is stimulated by low concentrations of PMID:33145450

Phenotype: resistance to chemicals: decreased (cyanidin cation)
Parent terms: is a resistance to chemicals: decreased
